GO term: semaphorin-plexin signaling pathway
Species: Gallus gallus
Database: Gene Ontology annotations
Description: The series of molecular signals generated as a consequence of a semaphorin receptor (composed of a plexin and a neurophilin) binding to a semaphorin ligand.
Identifier: GO:0071526
Synonyms: semaphorin-plexin signalling pathway
Parent terms: is a cell surface receptor signaling pathway
Aspect: biological process
Evidence codes: IBA biological aspect of ancestor; IEA electronic annotation

Genes annotated directly: involved in, IBA; IEA (5):
SEMA4D, SEMA6D, LOC107049953, SEMA3C, SEMA3E

Genes annotated directly: involved in, IEA (11):
ARHGDIA, PLXNC1, ERBB2, ECE1, NRP2, TREM2, MET, NRP1, KDR, SH3BP1, FARP2

Genes annotated directly: involved in, IEA; IBA (6):
PLXNA1, PLXNA2, PLXNA4, PLXNB2, PLXNB3, PLXND1

Genes annotated directly: involved in, IBA (15):
- SEMA3G (semaphorin 3G)
- SEMA3DL (semaphorin 3D)
- SEMA5B (semaphorin 5B)
- SEMA3B (semaphorin 3B)
- HOMER3 (homer scaffolding protein 3)
- SEMA6C (semaphorin 6C)
- SEMA4B (semaphorin 4B)
- SEMA6A (semaphorin 6A)
- SEMA3F (semaphorin 3F)
- SEMA7A (semaphorin 7A)
- SEMA3A (semaphorin 3A)
- SEMA3D (semaphorin 3D)
- SEMA6B (semaphorin 6B)
- SEMA5A (semaphorin 5A)
- SEMA4G (semaphorin 4G)
